ALZHEIMER DISEASE 5
Homo sapiens, Enrichr library DisGeNET

Set type: genes associated with a disease
Resource: https://www.disgenet.org

Genes (13):
- CASP1 (caspase 1)
- PYCARD (PYD and CARD domain containing)
- TAT (tyrosine aminotransferase)
- IFNA13 (interferon alpha 13)
- IL1B (interleukin 1 beta)
- ATAT1 (alpha tubulin acetyltransferase 1)
- STS (steroid sulfatase)
- FHIT (fragile histidine triad diadenosine triphosphatase)
- ITGA5 (integrin subunit alpha 5)
- NLRP3 (NLR family pyrin domain containing 3)
- AD5 (Alzheimer disease 5)
- ITGAV (integrin subunit alpha V)
- CD46 (CD46 molecule)
